Organism: Mus musculus
Source: miEAA, miRPathDB GO Biological process mature

microRNAs (2):
mmu-miR-133b-3p, mmu-miR-2861

microRNA set: sexual reproduction
